Organism: Homo sapiens
Source: GenCC gene-disease validity submissions

Genes (1):
- CYBA (cytochrome b-245 alpha chain): strong (autosomal recessive, Labcorp Genetics (formerly Invitae)) PMID:10910929 PMID:18037347; definitive (autosomal recessive, G2P) PMID:2243141 PMID:2770793; definitive (autosomal recessive, Natera)

Disease: granulomatous disease, chronic, autosomal recessive, cytochrome b-negative
Identifier: MONDO:0009308
